prostaglandin F receptor activity
Sus scrofa, Gene Ontology annotations

Combining with prostaglandin F (PGF (2-alpha)) to initiate a change in cell activity.

Identifier: GO:0004958
Synonyms: PGF(2-alpha) receptor activity
Parent terms: is a prostaglandin receptor activity
Aspect: molecular function
Evidence codes: IEA electronic annotation

Genes annotated directly (2):
- PTGFR (prostaglandin F receptor): enables, IEA
- PTGDR2 (prostaglandin D2 receptor 2): enables, IEA
